# abnormal trachea development

Organism: Mus musculus
Source: Mouse Genome Informatics, Mammalian Phenotype annotations of single-gene genotypes

aberrant formation or incomplete differentiation of the tube descending from the larynx and branching into the right and left main bronchi

Genes whose perturbation gives this phenotype (2):
- Atmin (ATM interactor): Atmin<tm1.1Jhh>/Atmin<tm1.1Jhh> PMID:20975950
- Notum (notum palmitoleoyl-protein carboxylesterase): Notum<em150Sinn>/Notum<em150Sinn> PMID:29428562

Further genes annotated to more specific terms (4):
Fgf10, Fgfr2, Npas3, Rdh10

Identifier: MP:0013496
Synonyms: abnormal tracheal development; abnormal windpipe development
Parent terms: is a abnormal trachea morphology
Child terms with annotated genes: abnormal branching involved in trachea morphogenesis (4)
